Organism: Homo sapiens
Source: ChEA3 tissue library, ovary
Content: genes co-expressed with the factor in samples of this tissue

Co-expressed genes (300):
LYPLA2P3, MYBPC2, RAC1P5, AJ239321.3, HIGD1AP9, RP11-108M12.2, MTND6P32, RP11-707O23.5, RP11-109M19.4, ALG1L12P, MTND3P12, CDC42BPG, RP11-525E9.1, RP11-478C6.2, RP11-260A9.1, OR7E13P, RP11-810F22.1, UBE2L2, AC133965.1, CTD-2555K7.3, RP11-1H15.1, CTC-512J12.7, TRBV24-1, KIF28P, RP11-758M4.3,
PIN4P1, TRAV24, RP11-39E3.5, AC093166.3, ATP5F1AP4, AC019185.2, AC003002.4, HMGXB4, RHEBP1, C3orf49, RP11-397P13.6, GCNT7, OR52E4, OR7A19P, RP11-301M17.1, ADAM20P1, RP11-588L15.1, RP11-288H12.3, GAPDHP21, USP9YP3, TRBV16, AP000889.1, RP3-511B24.5, CHRM4, ICAM2,
TRBV5-7, ZNF670, ZNF541, CYP4F62P, RP11-259P15.4, ANKRD19P, TRIM26BP, USP41P, MPPED2, PPM1AP1, FFAR1, WASH4P, RP11-157K17.5, H3P26, SRMP2, UBE2CP1, RP11-752P2.1, TMEM81, ARMH4, CIRSR, ENTREP2, FAM218A, DYNC1I2P1, DLEU7, SPDYE21,
AC008155.1, RP11-468H14.1, NAGK, RP11-298A10.1, AC006262.11, RP11-341D18.6, CTD-2301A4.3, KRT8P50, IGKV1OR9-2, ZNF454, TRBV15, RP11-144O23.8, CCDC186, CPEB4, AL360294.1, DND1, SLC52A1, RP11-12A20.6, PVRIG2P, RP11-322E11.1, ZFP41, RP11-712B9.6, APELA, ARGFXP2, AZU1,
HLA-F, PCDHGA8, DUS2, ZNF833P, PRSS27, AC011530.4, CIMAP1A, LYAR, IRF4, SLC67A1-AS, RP13-585F24.1, XXBAC-B562F10.11, CDV3P1, RP5-890O15.3, MYOZ1, RPS10P2, RP1-102G20.2, ADAM33, MYH1, TAS2R46, RP3-425P12.4, ITGA2B, RP11-466F5.6, USP21, GBP6,
KLHL32, RP11-1236K1.8, ATP7B, FUZ, RPL18AP7, RP11-133N21.7, RAB17, PROX2, RPS18P9, IGFL3, ZNF365, SCN4A, FMO5, RCC2P4, CSTF1, PIBF1, REP15, DRC10, SPDYE3, PPP1R12B, NSUN2, RP13-580B18.2, SHROOM4, CHD9, SAXO5,
PLA2G4E, CLEC18A, EIF4BP7, ZNF799, MAPKBP1, UBE2V1P1, PXMP4, POPDC1, RPS26P15, PNMA3, OR7E128P, COL16A1, ADAMTS5, CSPG4P13, CACNB2, RP11-4K3__A.3, CDC42P1, TP63, RP11-351I21.6, RP11-23E10.4, SFXN2, MYL11, RP11-1148O4.1, FAM90A20, KDM6B,
ATP8A2P2, POLR2A, RP11-72B4.2, MYL1, CTD-2146O16.1, RP9P, CDRT15P1, LENG1, KLHL41, KIAA0825, ELL3, KRTAP9-6, TRBV7-4, BCL2L14, ZDHHC1, GYPA, SRGAP2B, DASS-23B5.1, RP11-172F4.2, CHSY1, GNRHR2P1, SLC35E2A, TNNI2, KRT17P1, FOXH1,
CTAGE15, TDRD12, UGT8, RP11-346E8.1, IFT43, C2orf92, PRR27, PHB1P15, RPL31P20, FAM197Y7, TXLNA, AC005752.10, RP5-966M1.7, MECP2, TNNT3, RP11-271K11.5, LA16C-60H5.7, CIMAP2, RP3-472M2.2, EGFEM1P, PWP1, URAHP, RP11-129B9.2, RP11-228M15.1, STAG3L3,
CSNK1E, SPATA31D1, TANGO2, NSUN5P1, ZBTB9, TSPAN33, ZFP82, TNNC2, ANKRD18EP, ADAMTS14, CC2D2A, PLD2, ARHGEF34P, YRDCP2, RP11-815J4.7, AC004945.1, LRRC31, ABT1P1, FRG1CP, ZXDC, TCAP, CDIN1, PTPN2P2, CTBP2P8, RP3-407E4.3,
PHOSPHO2, VCPKMT, AKR1E2, PDCL3P3, MKS1, TEAD3, RTEL1, DBF4B, YWHAZP4, KRT8P46, ZNF415P1, NBPF15, FRG1GP, GPATCH2L, PHF2, P4HA3, HOXC5, RNF180, AP006285.1, AP006285.2, C9orf153, KRT8P39, BCS1L, KRTAP5-7, PKMP3,
LRRTM4, RP11-295P9.13, TMEM91, MR1, EVC, SLC9A7P1, BDKRB2, FGF5, NEB, VASH2, FAM231B, KNOP1P4, EPOR, POMGNT1, TNNT1, ATP2A1, BPHL, CELF5, TPM3P9, TCEAL6, ITPK1, MLANA, OPCML, NHSL2, STYX

Transcription factor: MYF6 (myogenic factor 6)
